spermatid differentiation
Sus scrofa, Gene Ontology annotations

The process whose specific outcome is the progression of a spermatid over time, from initial commitment of the cell to a specific fate, to the fully functional differentiated cell.

Identifier: GO:0048515
Synonyms: spermatid cell differentiation
Parent terms: is a developmental process involved in reproduction; is a cellular process involved in reproduction in multicellular organism; is a cell differentiation; part of spermatogenesis
Child terms with annotated genes: spermatid development (119)
Aspect: biological process
Evidence codes: IEA electronic annotation

Genes annotated directly (3):
- VPS54 (VPS54 subunit of GARP complex): involved in, IEA
- RHBDD1 (rhomboid domain containing 1): involved in, IEA
- NME5 (NME/NM23 family member 5): involved in, IEA

Further genes annotated to more specific terms (118):
- CFAP157 (cilia and flagella associated protein 157)
- CEP131 (centrosomal protein 131)
- STK33 (serine/threonine kinase 33)
- SPPL2C (signal peptide peptidase like 2C)
- DNALI1 (dynein axonemal light intermediate chain 1)
- IZUMO3 (IZUMO family member 3)
- FAM170A (family with sequence similarity 170 member A)
- TNP2 (transition protein 2)
- BRDT (bromodomain testis associated)
- CATSPER2 (cation channel sperm associated 2)
- CATSPERZ (catsper channel auxiliary subunit zeta)
- CATSPERB (cation channel sperm associated auxiliary subunit beta)
- TNP1 (transition protein 1)
- RNF8 (ring finger protein 8)
- RFX2 (regulatory factor X2)
- SPATA16 (spermatogenesis associated 16)
- SPACA1 (sperm acrosome associated 1)
- ROPN1 (rhophilin associated tail protein 1)
- CFAP20 (cilia and flagella associated protein 20)
- BBOF1 (basal body orientation factor 1)
- FAM209B (family with sequence similarity 209 member B)
- DRC7 (dynein regulatory complex subunit 7)
- ELSPBP1 (epididymal sperm binding protein 1)
- GALNTL5 (polypeptide N-acetylgalactosaminyltransferase like 5)
- AGFG1 (ArfGAP with FG repeats 1)
- LRRC46 (leucine rich repeat containing 46)
- CHD5 (chromodomain helicase DNA binding protein 5)
- CFAP43 (cilia and flagella associated protein 43)
- CFAP206 (cilia and flagella associated protein 206)
- MEIOC (meiosis specific with coiled-coil domain)
- PDCL2 (phosducin like 2)
- TSSK2 (testis specific serine kinase 2)
- IQCF1 (IQ motif containing F1)
- CATSPER3 (cation channel sperm associated 3)
- CATSPERE (catsper channel auxiliary subunit epsilon)
- CCIN (calicin)
- TSSK3 (testis specific serine kinase 3)
- DZIP1 (DAZ interacting zinc finger protein 1)
- PRM1 (protamine 1)
- SPAG17 (sperm associated antigen 17)
- CFAP44 (cilia and flagella associated protein 44)
- DEFB4A (defensin, beta 1)
- PCSK4 (proprotein convertase subtilisin/kexin type 4)
- FNDC8 (fibronectin type III domain containing 8)
- DNAH12 (dynein axonemal heavy chain 12)
- CCDC146 (coiled-coil domain containing 146)
- EFCAB9 (EF-hand calcium binding domain 9)
- PLN (phospholamban)
- CDYL (chromodomain Y like)
- CFAP54 (cilia and flagella associated protein 54)
- BSPH1 (binder of sperm protein homolog 1)
- RSPH6A (radial spoke head 6 homolog A)
- CYLC1 (cylicin 1)
- TBC1D21 (TBC1 domain family member 21)
- PRM2 (protamine 2)
- SUN5 (Sad1 and UNC84 domain containing 5)
- HMGB2 (high mobility group box 2)
- SPINK2 (serine peptidase inhibitor Kazal type 2)
- CFAP97D1 (CFAP97 domain containing 1)
- PLD6 (phospholipase D family member 6)
- IQCN (IQ motif containing N)
- ZPBP (zona pellucida binding protein)
- ROPN1L (rhophilin associated tail protein 1 like)
- FXR1 (FMR1 autosomal homolog 1)
- PFN4 (profilin family member 4)
- IFT81 (intraflagellar transport 81)
- ADAD2 (adenosine deaminase domain containing 2)
- CFTR (CF transmembrane conductance regulator)
- TUBG2 (tubulin gamma 2)
- CHN2 (chimerin 2)
- SPACDR (sperm acrosome developmental regulator)
- CCDC181 (coiled-coil domain containing 181)
- DDX25 (DEAD-box helicase 25)
- GK2 (glycerol kinase 2)
- PYGO1 (pygopus family PHD finger 1)
- CFAP61 (cilia and flagella associated protein 61)
- ING2 (inhibitor of growth family member 2)
- TPGS1 (tubulin polyglutamylase complex subunit 1)
- GARIN1A (golgi associated RAB2 interactor 1A)
- ZMYND12 (zinc finger MYND-type containing 12)
- SPEF2 (sperm flagellar and cilia associated 2)
- CABYR (calcium binding tyrosine phosphorylation regulated)
- BSP1 (binder of sperm 1)
- PIWIL1 (piwi like RNA-mediated gene silencing 1)
- ADGB (androglobin)
- TDRD5 (tudor domain containing 5)
- ADGRG2 (adhesion G protein-coupled receptor G2)
- DRC9 (dynein regulatory complex subunit 9)
- TSSK6 (testis specific serine kinase 6)
- CCER1 (coiled-coil glutamate rich protein 1)
- CCR6 (C-C motif chemokine receptor 6)
- ACTL9 (actin like 9)
- TTLL5 (tubulin tyrosine ligase like 5)
- SLC26A3 (solute carrier family 26 member 3)
- PSME4 (proteasome activator subunit 4)
- CCDC136 (coiled-coil domain containing 136)
- CFAP58 (cilia and flagella associated protein 58)
- VDAC3 (voltage dependent anion channel 3)
- KAT5 (lysine acetyltransferase 5)
- DNAH1 (dynein axonemal heavy chain 1)
- ABHD2 (abhydrolase domain containing 2, acylglycerol lipase)
- SEPTIN14 (septin 14)
- SOX30 (SRY-box transcription factor 30)
- DPY19L2 (dpy-19 like 2)
- CFAP65 (cilia and flagella associated protein 65)
- A0A8W4FQS3
- CATSPERD (cation channel sperm associated auxiliary subunit delta)
- SEC23IP (SEC23 interacting protein)
- ARMC12 (armadillo repeat containing 12)
- TTLL1 (TTL family tubulin polyglutamylase complex subunit L1)
- MEIG1 (meiosis/spermiogenesis associated 1)
- SYCP3 (synaptonemal complex protein 3)
- LOC100153093 (RIMS-binding protein 3A)
- CCDC42 (coiled-coil domain containing 42)
- MNS1 (meiosis specific nuclear structural 1)
- ACRBP (acrosin binding protein)
- TTC21A (tetratricopeptide repeat domain 21A)
- DNAH3 (dynein axonemal heavy chain 3)
